Organism: Candida tropicalis MYA-3404
Source: Gene Ontology annotations
Aspect: molecular function
Evidence codes: IEA electronic annotation

Genes annotated directly (2):
- CKB1: enables, IEA
- CKB2: enables, IEA

Further genes annotated to more specific terms (9):
BCY1 CCN1 CKS1 CLB2 CLB4 CLN3 CTRG_03949 MOB2 SOL1

GO term: protein kinase regulator activity
Modulates the activity of a protein kinase, an enzyme which phosphorylates a protein.
Identifier: GO:0019887
Parent terms: is a kinase regulator activity
Child terms with annotated genes: protein kinase inhibitor activity (1); cAMP-dependent protein kinase regulator activity (1); cyclin-dependent protein kinase regulator activity (6); protein kinase activator activity (2)
